microRNA set: S100pbp
Species: Mus musculus
Database: miEAA, miRTarBase mature

microRNAs (6):
- mmu-miR-3110-3p
- mmu-miR-466f-3p
- mmu-miR-466q
- mmu-miR-467f
- mmu-miR-509-5p
- mmu-miR-669c-3p
